RNA polymerase II core complex assembly
Homo sapiens, Gene Ontology annotations

The aggregation, arrangement and bonding together of a set of components to form the eukaryotic RNA polymerase II core complex.

Identifier: GO:1990114
Synonyms: DNA-directed RNA polymerase II, core complex assembly
Parent terms: is a protein-containing complex assembly
Aspect: biological process
Evidence codes: IBA biological aspect of ancestor; IMP mutant phenotype

Genes annotated directly (2):
- GTF2B (general transcription factor IIB): involved in, IMP PMID:8515820; IMP PMID:8516312; IBA
- PFDN5 (prefoldin subunit 5): involved in, IBA
